SUN-B 8155
Homo sapiens, Probes & Drugs

Targets (5):
- FFP: biochemical pActivity 4.57
- RORC (RAR related orphan receptor C): biochemical pActivity 5.05
- MEN1 (menin 1): biochemical pActivity 6.15
- KMT2A (lysine methyltransferase 2A): biochemical pActivity 6.15
- FBXO3 (F-box protein 3): biochemical pActivity 4.92
